cellular response to estrogen stimulus
Xenopus laevis, Gene Ontology annotations

Any process that results in a change in state or activity of a cell (in terms of movement, secretion, enzyme production, gene expression, etc.) as a result of stimulus by an estrogen, C18 steroid hormones that can stimulate the development of female sexual characteristics.

Identifier: GO:0071391
Synonyms: cellular response to oestrogen stimulus
Parent terms: is a cellular response to hormone stimulus; is a response to estrogen
Aspect: biological process
Evidence codes: ISS sequence or structural similarity

Genes annotated directly (1):
- pelp1.L (proline, glutamate and leucine rich protein 1 L homeolog): acts upstream of or within, ISS
